Relations of Homo sapiens AMHR2 in curated interaction databases, through Pathway Commons

AMHR2 interacts with AMH (HPRD) [PMID 8889695]; AURKB (BioGRID) [PMID 33961781]; AXL (BioGRID) [PMID 33961781]; BAG1 (BioGRID) [PMID 34428256]; BBS4 (BioGRID) [PMID 33961781]; BMPR1A (BioGRID) [PMID 33961781]; BMPR1B (HPRD) [PMID 11420127]; CDC37 (IntAct/BioGRID) [PMID 25036637, 33961781]; CDKAL1 (BioGRID) [PMID 33961781]; ERBB2 (BioGRID) [PMID 33961781]; FKBP5 (BioGRID) [PMID 33961781]; FYN (BioGRID) [PMID 33961781]; HSP90AA1 (IntAct/BioGRID) [PMID 22939624, 25036637, 33961781]; HSP90AA5P (BioGRID) [PMID 33961781]; HSP90AB1 (IntAct/BioGRID) [PMID 22939624, 33961781]; HSP90AB3P (BioGRID) [PMID 33961781]; HSP90AB4P (BioGRID) [PMID 33961781]; ILVBL (BioGRID) [PMID 33961781]; JAK1 (BioGRID) [PMID 33961781]; KCNN4 (BioGRID) [PMID 33961781]; MAL (IntAct/BioGRID) [PMID 32296183]; PDE3B (BioGRID) [PMID 33961781]; PDZD8 (BioGRID) [PMID 33961781]; PHKA1 (BioGRID) [PMID 33961781]; PIK3R3 (BioGRID) [PMID 33961781].
AMHR2 interacts with PKN3 (BioGRID) [PMID 33961781]; PKP4 (BioGRID) [PMID 33961781]; PLEKHH3 (BioGRID) [PMID 33961781]; PTEN (BioGRID) [PMID 15717329]; RETSAT (BioGRID) [PMID 33961781]; RHBDF2 (BioGRID) [PMID 33961781]; RPS6KA1 (BioGRID) [PMID 33961781]; RPS6KA2 (BioGRID) [PMID 33961781]; RPS6KA3 (BioGRID) [PMID 33961781]; SEC11A (BioGRID) [PMID 33961781]; SGK3 (BioGRID) [PMID 33961781]; SLC12A4 (BioGRID) [PMID 33961781]; SLC27A4 (BioGRID) [PMID 33961781]; SPCS2 (BioGRID) [PMID 33961781]; TGFBR1 (HPRD) [PMID 11420127]; THEM6 (BioGRID) [PMID 33961781]; TYW1 (BioGRID) [PMID 33961781]; UBR1 (BioGRID) [PMID 33961781]; UBR3 (BioGRID) [PMID 33961781]; ZFPL1 (BioGRID) [PMID 33961781].